Structure: HSNL
Species: Caenorhabditis elegans
Database: Alliance of Genome Resources curated wild-type expression
Description: Herm. specific motor neurons (die in male embryo), innervate vulval muscles, serotonergic
Identifier: WBbt:0004758
Parent terms: is a HSN

Genes expressed here (155):
- ret-1: (adult Ce, in situ reporter) PMID:27821431; (larva Ce, in situ reporter) PMID:27821431
- sra-35: (Nematoda Life Stage, in situ reporter) PMID:29293491
- nck-1: (Nematoda Life Stage, in situ reporter) PMID:21443870
- egl-3: (Nematoda Life Stage, immunohistochemistry) PMID:11717360
- egl-5: (Nematoda Life Stage, in situ reporter) PMID:35226663; (Nematoda Life Stage, in situ reporter) PMID:8101474; 3 more
- clh-3: (Nematoda Life Stage, in situ reporter) PMID:11078724; (Nematoda Life Stage, in situ reporter) PMID:10567397
- unc-53: (Nematoda Life Stage, in situ reporter) PMID:12091307
- eel-1 (HECT-type E3 ubiquitin transferase): (Nematoda Life Stage, in situ reporter) PMID:28445732
- rep-1: (Nematoda Life Stage, in situ reporter) PMID:19090809
- ham-3: (Nematoda Life Stage, in situ reporter) PMID:23457234
- ceh-30: (L4 larva Ce, in situ reporter) PMID:32814896
- mom-2: (Nematoda Life Stage, in situ reporter) PMID:15369677
- flp-34: (Nematoda Life Stage, in situ reporter) PMID:32576621
- exc-7: (newly molted young adult hermaphrodite Ce, expression assay) PMID:32550450
- lgc-53: (Nematoda Life Stage, in situ reporter) PMID:27984591
- unc-86: (Nematoda Life Stage, in situ reporter) PMID:33378642; (Nematoda Life Stage, in situ reporter) PMID:18505863; 4 more
- gar-2: (Nematoda Life Stage, in situ reporter) PMID:11032868
- goa-1: (Nematoda Life Stage, in situ reporter) PMID:7886454
- tmc-1: (Nematoda Life Stage, in situ reporter) PMID:29395910
- arr-1: (Nematoda Life Stage, in situ reporter) PMID:15878875
- egl-47: (Nematoda Life Stage, in situ reporter) PMID:15456826
- inx-7: (Nematoda Life Stage, in situ reporter) PMID:19621339
- unc-51: (Nematoda Life Stage, in situ reporter) PMID:9242488
- kin-20: (Nematoda Life Stage, in situ reporter) PMID:15691769
- ceh-20: (L4 larva Ce, expression assay) PMID:32814896; (Nematoda Life Stage, in situ reporter) PMID:15750187
- egl-46: (Nematoda Life Stage, in situ reporter) PMID:11274062; (Nematoda Life Stage, in situ reporter) PMID:25395666; 3 more
- ari-1.1: (Nematoda Life Stage, in situ reporter) PMID:16457801
- ceh-100: (L4 larva Ce, expression assay) PMID:32814896
- kcc-2: (Nematoda Life Stage, in situ reporter) PMID:19675228
- nhr-62: (Nematoda Life Stage, in situ reporter) PMID:23935515
- gsa-1: (Nematoda Life Stage, in situ reporter) PMID:9203577
- nlp-15: (Nematoda Life Stage, in situ reporter) PMID:11717458
- unc-62: (L4 larva Ce, in situ reporter) PMID:32814896
- hlh-14: (Nematoda Life Stage, in situ reporter) PMID:14627726; (Nematoda Life Stage, in situ reporter) PMID:21698137
- mig-10: (Nematoda Life Stage, in situ reporter) PMID:18499456
- rsbp-1: (Nematoda Life Stage, in situ reporter) PMID:19923320; (Nematoda Life Stage, in situ reporter) PMID:21611156
- hbl-1: (Nematoda Life Stage, in situ reporter) PMID:9917360
- ceh-38 (Homeobox protein ceh-38;One cut domain family member): (L4 larva Ce, in situ reporter) PMID:32814896
- ten-1: (Nematoda Life Stage, in situ reporter) PMID:15936327
- elpc-3: (Nematoda Life Stage, in situ reporter) PMID:19593383
- mig-2 (Ras-related C3 botulinum toxin substrate 1;Signal recognition particle protein): (Nematoda Life Stage, in situ reporter) PMID:9298900
- ham-2: (Nematoda Life Stage, immunohistochemistry) PMID:10049362
- ceh-21: (L4 larva Ce, in situ reporter) PMID:32814896
- cca-1: (Nematoda Life Stage, in situ reporter) PMID:28165324
- lin-41: (Nematoda Life Stage, expression assay) PMID:35622497
- sem-4: (adult Ce, in situ reporter) PMID:29553368; (Nematoda Life Stage, in situ reporter) PMID:10926783; 1 more
- unc-73: (Nematoda Life Stage, in situ reporter) PMID:9529254; (Nematoda Life Stage, in situ reporter) PMID:16140983
- nhx-5: (Nematoda Life Stage, in situ reporter) PMID:12021279
- bas-1: (Nematoda Life Stage, in situ reporter) PMID:15287963
- acr-14: (Nematoda Life Stage, in situ reporter) PMID:17612406; (Nematoda Life Stage, in situ reporter) PMID:15780142
- unc-9: (Nematoda Life Stage, in situ reporter) PMID:19621339
- flp-19: (Nematoda Life Stage, in situ reporter) PMID:15236235
- ceh-44 (Homeobox protein cut-like ceh-44): (L4 larva Ce, expression assay) PMID:32814896
- cdh-3: (Nematoda Life Stage, in situ reporter) PMID:9012534
- grk-2: (Nematoda Life Stage, in situ reporter) PMID:28213524
- cam-1: (Nematoda Life Stage, in situ reporter) PMID:10476968
- fmi-1: (Nematoda Life Stage, in situ reporter) PMID:20876647
- grd-6: (Nematoda Life Stage, in situ reporter) PMID:10523520
- lin-14: (Nematoda Life Stage, in situ reporter) PMID:22692424
- baz-2: (Nematoda Life Stage, in situ reporter) PMID:10850666; (Nematoda Life Stage, in situ reporter)
- ZC506.1: (newly molted young adult hermaphrodite Ce, in situ reporter) PMID:35192599
- pezo-1: (Nematoda Life Stage, in situ reporter) PMID:35100363
- top-1: (Nematoda Life Stage, in situ reporter) PMID:22452997
- elpc-1: (Nematoda Life Stage, in situ reporter) PMID:19593383
- madd-2: (Nematoda Life Stage, in situ reporter) PMID:20627077; (Nematoda Life Stage, in situ reporter) PMID:20627078
- ttr-11: (L1 larva Ce, in situ reporter) PMID:30082731
- che-7: (Nematoda Life Stage, in situ reporter) PMID:12064609
- srab-8: (Nematoda Life Stage, in situ reporter) PMID:29293491
- ceh-39: (L4 larva Ce, in situ reporter) PMID:32814896
- ceh-58: (L4 larva Ce, expression assay) PMID:32814896
- prkl-1: (Nematoda Life Stage, in situ reporter) PMID:21912529
- unc-2 (Voltage-dependent calcium channel type A subunit alpha-1): (Nematoda Life Stage, in situ reporter) PMID:12878695
- ast-1: (L4 larva Ce, expression assay) PMID:29553368; (adult Ce, expression assay) PMID:29553368
- mab-23: (Nematoda Life Stage, in situ reporter) PMID:12231628
- nra-4: (Nematoda Life Stage, in situ reporter) PMID:19609303
- lgc-37: (Nematoda Life Stage, in situ reporter) PMID:27740909
- nlp-1 (Neuropeptide-like protein 1): (Nematoda Life Stage, in situ reporter) PMID:19211678
- lin-4: (Nematoda Life Stage, in situ reporter) PMID:22692424
- aak-2: (Nematoda Life Stage, in situ reporter) PMID:18408008
- lin-2: (Nematoda Life Stage, in situ reporter) PMID:27172328
- ceh-89: (L4 larva Ce, expression assay) PMID:32814896
- amx-2: (Nematoda Life Stage, in situ reporter) PMID:28213524
- unc-77: (Nematoda Life Stage, in situ reporter) PMID:18336069
- lgc-58: (Nematoda Life Stage, in situ reporter)
- ceh-41: (L4 larva Ce, in situ reporter) PMID:32814896
- lgc-55 (Ligand-Gated ion Channel): (Nematoda Life Stage, in situ reporter) PMID:27849154; (Nematoda Life Stage, in situ reporter) PMID:19477154
- egl-18: (L4 larva Ce, in situ reporter) PMID:29553368; (adult Ce, in situ reporter) PMID:29553368
- unc-17: (Nematoda Life Stage, in situ reporter) PMID:26705699
- ceh-48: (L4 larva Ce, in situ reporter) PMID:32814896
- hlh-3: (L4 larva Ce, expression assay) PMID:29553368; (Nematoda Life Stage, in situ reporter) PMID:18586090
- unc-76: (Nematoda Life Stage, immunohistochemistry) PMID:9096408
- igcm-1: (Nematoda Life Stage, in situ reporter) PMID:18675916
- mau-2: (Nematoda Life Stage, northern) PMID:15539489
- glr-5: (Nematoda Life Stage, in situ reporter) PMID:11222641
- cat-1: (Nematoda Life Stage, immunohistochemistry) PMID:9870940; (Nematoda Life Stage, in situ reporter) PMID:19343207
- sdn-1: (Nematoda Life Stage, in situ reporter) PMID:28576860
- mec-6: (Nematoda Life Stage, in situ reporter) PMID:12478294
- irk-1: (Nematoda Life Stage, in situ reporter) PMID:22281198; (Nematoda Life Stage, in situ reporter) PMID:23152612
- ife-4: (Nematoda Life Stage, in situ reporter) PMID:15601834
- egl-1 (Programmed cell death activator egl-1): (Nematoda Life Stage, in situ reporter) PMID:10458607
- zag-1: (Nematoda Life Stage, in situ reporter) PMID:30291162; (L4 larva Ce, in situ reporter) PMID:32814896
- dhc-3: (Nematoda Life Stage, in situ reporter) PMID:21695221
- syg-1: (Nematoda Life Stage, in situ reporter) PMID:15780142
- abts-1: (Nematoda Life Stage, in situ reporter) PMID:21427702
- pxf-1: (Nematoda Life Stage, in situ reporter) PMID:15525675
- ceh-18: (L4 larva Ce, in situ reporter) PMID:32814896
- ceh-88: (L4 larva Ce, in situ reporter) PMID:32814896
- lin-39: (Nematoda Life Stage, in situ reporter) PMID:18981268
- mir-234: (adult Ce, in situ reporter) PMID:31200102; (larva Ce, in situ reporter) PMID:31200102; 2 more
- dsh-1: (Nematoda Life Stage, in situ reporter) PMID:21912529
- unc-14: (Nematoda Life Stage, in situ reporter) PMID:9242488
- tph-1: (Nematoda Life Stage, in situ reporter) PMID:10676966; (Nematoda Life Stage, in situ reporter) PMID:33378642; 2 more
- mpz-1: (Nematoda Life Stage, in situ reporter) PMID:16890216
- aho-3: (Nematoda Life Stage, in situ reporter) PMID:22512337
- ceh-82: (L4 larva Ce, in situ reporter) PMID:32814896
- vang-1: (Nematoda Life Stage, in situ reporter) PMID:21912529
- nid-1: (Nematoda Life Stage, RNA in situ) PMID:10753123
- nlg-1: (Nematoda Life Stage, in situ reporter) PMID:21611156; (Nematoda Life Stage, in situ reporter) PMID:30559302; 1 more
- sel-10: (Nematoda Life Stage, in situ reporter) PMID:17626846
- tba-6: (Nematoda Life Stage, in situ reporter) PMID:20421600
- gab-1: (Nematoda Life Stage, in situ reporter) PMID:27740909
- ags-3 (Activator of G protein signaling;TPR_REGION domain-containing protein;Tetratricopeptide repeat protein 28): (Nematoda Life Stage, in situ reporter) PMID:21832186
- gbas-1: (Nematoda Life Stage, in situ reporter) PMID:26659249
- unc-69: (Nematoda Life Stage, in situ reporter) PMID:16725058
- catp-8: (Nematoda Life Stage, expression assay) PMID:34197450
- eat-16: (Nematoda Life Stage, in situ reporter) PMID:10421631
- kal-1: (Nematoda Life Stage, in situ reporter) PMID:11983919; (Nematoda Life Stage, in situ reporter) PMID:11874923; 1 more
- dip-2: (larva Ce, expression assay) PMID:30396999; (adult Ce, expression assay) PMID:30396999; 2 more
- irk-3: (Nematoda Life Stage, in situ reporter) PMID:22281198
- srj-13: (Nematoda Life Stage, in situ reporter) PMID:29293491
- sax-3: (Nematoda Life Stage, in situ reporter) PMID:9458046; (Nematoda Life Stage, in situ reporter) PMID:33378642
- rsy-1: (Nematoda Life Stage, in situ reporter) PMID:19286562
- egl-43: (Nematoda Life Stage, immunohistochemistry) PMID:10049362
- eor-2: (Nematoda Life Stage, in situ reporter) PMID:15355793
- ebax-1: (Nematoda Life Stage, in situ reporter) PMID:24012004
- ulp-4: (10-days post-L4 adult hermaphrodite Ce, in situ reporter) PMID:25187565; (adult Ce, in situ reporter) PMID:25187565; 1 more
- ida-1: (Nematoda Life Stage, in situ reporter) PMID:15044551; (Nematoda Life Stage, in situ reporter) PMID:11086294; 3 more
- gei-8: (Nematoda Life Stage, in situ reporter) PMID:23484030
- ceh-74: (L4 larva Ce, in situ reporter) PMID:32814896
- egl-21: (Nematoda Life Stage, in situ reporter) PMID:12657671
- swsn-2.2: (L1 larva Ce, in situ reporter) PMID:23457234
- ceh-13: (Nematoda Life Stage, in situ reporter) PMID:18981268
- tbb-4: (Nematoda Life Stage, in situ reporter) PMID:20421600
- plr-1: (Nematoda Life Stage, in situ reporter) PMID:24401370
- ins-18 (INSulin related): (Nematoda Life Stage, in situ reporter) PMID:22683638
- puf-9: (Nematoda Life Stage, in situ reporter) PMID:17412319
- unc-103: (Nematoda Life Stage, in situ reporter) PMID:12684455
- nlp-3: (Nematoda Life Stage, in situ reporter) PMID:30677018; (Nematoda Life Stage, in situ reporter) PMID:11717458; 2 more
- egl-6: (Nematoda Life Stage, in situ reporter) PMID:18806786
- arrd-17: (Nematoda Life Stage, in situ reporter) PMID:22300764
- egl-44: (embryo Ce, in situ reporter) PMID:30291162; (Nematoda Life Stage, in situ reporter) PMID:11274062
- set-2: (adult Ce, in situ reporter) PMID:32675280
- inx-3: (Nematoda Life Stage, in situ reporter) PMID:19621339
- ptps-1: (Nematoda Life Stage, in situ reporter) PMID:25808955; (Nematoda Life Stage, in situ reporter) PMID:24353061
- fntb-1: (Nematoda Life Stage, in situ reporter) PMID:27300162
